Organism: Homo sapiens
Source: miEAA, NPInter precursor

microRNAs (1):
- hsa-mir-181d

microRNA set: RP11-22N12.2
